# response to nitric oxide

Organism: Pseudomonas aeruginosa PAO1
Source: Gene Ontology annotations
Aspect: biological process
Evidence codes: IMP mutant phenotype

Any process that results in a change in state or activity of a cell or an organism (in terms of movement, secretion, enzyme production, gene expression, etc.) as a result of a nitric oxide stimulus.

Genes annotated directly (1):
- dnr (transcriptional regulator Dnr): involved in, IMP PMID:7664887

Further genes annotated to more specific terms (5):
- morA (motility regulator)
- mucR (signaling protein)
- PA0285 (hypothetical protein)
- PA0575 (hypothetical protein)
- PA3311 (signaling protein)

Identifier: GO:0071731
Parent terms: is a response to nitrogen compound; is a response to oxygen-containing compound
Child terms with annotated genes: cellular response to nitric oxide (5)
